NR2F6
Homo sapiens, Enrichr library Enrichr Submissions TF-Gene Coocurrence

Set type: genes that most often occur with a transcription factor in gene lists submitted by users
Resource: http://amp.pharm.mssm.edu/Enrichr

Genes (299):
ABCB1, ACTB, ACTG1, ACTN1, ADGRG1, AGRN, AHNAK, AKT1, ALDOA, ANXA1, ANXA2, APOE, APP, ATF3, ATP5F1D, AURKB, AXL, BASP1, BCAR1, BCL3, BHLHE40, BIRC5, BOK, BSG, BTG2,
C3, CA2, CAPG, CCDC85B, CCN2, CCNA2, CCNB1, CCNB2, CCND1, CCND2, CD14, CD44, CD74, CD9, CDC20, CDH1, CDK1, CDKN1A, CEBPA, CEBPB, CEBPD, CELSR1, CHCHD10, CHEK2, CITED2,
CKB, CLU, COL18A1, COL1A1, CORO1A, CRIP1, CRIP2, CSRP1, CST3, CSTB, CTDSP2, CTSB, CTSD, CTSH, CTSS, CXCL10, CXXC5, CYBA, DBP, DDIT4, DDOST, DDR1, DDR2, DHCR24, DHRS3,
DLC1, DNAJB1, DNPEP, DUSP1, DUSP6, E2F2, EEF2, EFHD2, EGR1, EGR2, EIF4EBP1, ENO1, EPHX1, EPRS1, ESRRA, FABP5, FADS1, FANCA, FASN, FHL2, FKBP4, FLNB, FN1, FOS, FOSL2,
FSCN1, FTH1, GADD45A, GADD45B, GADD45G, GAPDH, GAS6, GDF15, GIPC1, GNAS, GNB2, GPC1, GPI, GPX1, GPX4, GRN, GSN, H2AX, HES1, HHAT, HMGA1, HMOX1, HOOK1, HOOK2, HOOK3,
HSP90AB1, HSPA8, HSPB1, ID1, ID2, ID3, IER2, IER3, IFITM3, IGFBP2, IGFBP3, IGFBP4, ISYNA1, ITGB5, ITM2C, JUN, JUNB, JUND, JUP, KLF4, KRT18, KRT8, LASP1, LCN2, LDHA,
LDLR, LGALS1, LGALS3, LGALS3BP, LGMN, LMNA, LPL, LRIG1, LRP1, LSR, LY6E, MARCKSL1, MAZ, MBD3, MCM2, MCM5, MDK, METRN, MFGE8, MGLL, MIF, MKNK2, MLF2, MMP14, MRPL41,
MRPS12, MRPS7, MRTFA, MT2A, MYBL2, MYC, MYH9, NAPSA, NCOA3, NCOR2, NFIC, NFIL3, NFKB2, NFKBIA, NHERF1, NIBAN2, NOTCH1, NR1D1, NR2F1, NR2F2, NR4A1, NR5A1, PCDHB16, PDLIM1, PDPK1,
PFKL, PFN1, PGF, PHGDH, PHLDA3, PIM3, PKM, PKN1, PLEC, PLK1, PLXNB2, POLR1B, POLR1G, PPARG, PPDPF, PPP1R14B, PRG2, PRKCSH, PRNP, PSMA7, PTP4A3, PTPRF, PXDN, PYGL, RARA,
RARG, RHOB, RHOC, RNH1, RRM2, RXRA, S100A10, S100A11, S100A4, S100A6, SCAND1, SCARB1, SDC1, SDC4, SDF2L1, SERPINB8, SERPINE1, SERPINH1, SFN, SGK1, SIRPA, SLC16A3, SLC25A10, SLC29A1, SLC2A1,
SLC7A5, SMAD3, SMIM29, SOAT2, SOCS2, SOCS3, SOX4, SPARC, SPINT2, SPP1, SQSTM1, SREBF1, SRM, SSBP4, STARD10, STMN1, TAGLN2, TCF3, TFRC, TGFBI, THBS1, TIMP2, TINAGL1, TLE5, TNFAIP2,
TNFRSF12A, TOP2A, TPM1, TRAF3, TRAF4, TRIB3, TRIM28, TSKU, TSPAN4, TSPO, TST, TUBA1C, TUBA4A, TUBB, TUBB4B, TUBB6, TXNIP, UBE2C, VEGFA, VIM, XBP1, ZFP36, ZFP36L1, ZFP36L2
